ZNF182 (zinc finger protein 182)
Homo sapiens, ChEA3 tissue library, prostate

Content: genes co-expressed with the factor in samples of this tissue

Co-expressed genes (300):
RNF20, GOLGA5, PTPRA, THOC1, CTNNAL1, ZNF41, NIPSNAP3B, TCEAL9, PRPF39, MTM1, INTS8, CUL4B, ZNF45, RBAK, TDRD7, ZNF700, FUBP3, ZNF112, OSGIN2, SMARCAD1, FAM76B, ZNF833P, LAS1L, PUM3, ATP6AP2,
MTCP1, BIVM-ERCC5, EGFL6, MSANTD3-TMEFF1, ZNF510, HDAC8, ZBTB1, EIF1, XRN2, SPINK4, ZNF354C, AP1S2, TBC1D23, VPS26A, CCDC82, TBX20, TDRD3, HAS1, AURKC, ZHX1, BIRC7, SLC5A7, ZNF146, SPIRE1, SEL1L2,
TAF2, WDR49, DEFB124, KRT83, RHOXF1, ZNF449, CIDEA, RP11-578F21.6, FABP4, CES5A, TSKS, HAND1, S100A6, CTD-2587H24.4, CTD-2528L19.4, TH, AC002985.3, SPAG1, CTD-2026G22.1, WDR75, SLC39A12, EVPLL, PXK, RNMT, FKTN,
XPNPEP2, PSD, MSL3, WASHC4, SAAL1, TULP2, SYN1, FBXO38, CASR, VTI1B, CEACAM21, LGALS12, GTF3C3, IL13, CHURC1-FNTB, DYNC1I1, METTL4, RMP64, USP9X, NIPA1, RP5-874C20.8, FXYD6-FXYD2, DERL1, PAXBP1, PPP1R14A,
SNX31, CLNS1A, TMEM263, USP28, TCERG1, SNCG, DHX40, TRA2A, BTBD16, LCA5, SLC13A2, CALCOCO2, NAE1, ZNF143, CDC27, MRE11, CEP120, PSME1, CLCN4, SH3GL1P3, ZNF227, NT5C3AP1, RP3-369A17.6, TNNI2, SLN,
VPS50, ALG1L1P, CSNK2A1, ZNF202, INMT-MINDY4, MROH2A, BCO1, TOP1MT, FMR1, SUPT20H, KTN1, CLINT1, GABPA, WASHC3, VEZF1, PARP16, ZNF343, TSNAXIP1, SPIN3, RAB23, TXLNG, BRCC3, ZBTB14, ANGPTL5, RTF2,
RANBP9, RALBP1, HSPA12B, DCUN1D1, DOCK11, ZNF823, AC084219.2, CEP192, CHIC1, ASAP2, UBR5, PHF20L1, COX7A1, ZFAND1, VIP, PTK2, TASOR, HNRNPH2, PPP3CB, ODAD4, RBM27, MED14, INTS13, POLG2, RIT2,
HS3ST6, SRPK1, PARN, PABIR2, GOLGA1, JMJD6, MTERF3, WASHC5, SEZ6L, NIN, ZNF229, HTATSF1, WWP1, PTGS1, OXR1, CTNNBL1, RB1CC1, ICE1, TRAPPC6B, ZBTB26, ARPC4-TTLL3, ZNF34, TRAPPC8, MAP4K3, ZHX1-C8orf76,
CBFB, LMBRD2, MTNAP1, RBM26, YES1, ZNF12, DCAF13, ZNF706, CSNK1G3, SLC36A4, RIBC1, DECR1, CHM, CES1P1, PBDC1, DROSHA, CTDSPL2, TNNT3, NSMCE2, C18ORF21, TENT2, USP25, CANX, SNX16, SOCS4,
DENND5A, PPP6R3, ZC2HC1A, TRPA1, NR1H4, PHF6, NFYA, BATF, BECN1, ZNF222, ZNF30, NSF, THYN1, MRPL39, P4HA1, ZNF184, GSTM1, IMPA1, SETD3, TAS2R14, TLK2, DYRK4, ORC3, RRM2B, INTS2,
ZNF569, ART5, TAF9B, ZFR, RAP2A, IGLV8-61, PIWIL4, SPICE1, ANKIB1, VCPIP1, PHKA1, PIP4P2, CYRIB, CA5BP1, MTIF2, ECD, ECPAS, FANCM, ZNF441, MAMSTR, RAB2A, FAM199X, ZNF252P, ZNF280C, DDRGK1,
MNAT1, HCST, RAB22A, RECQL, RBM39, MIS18BP1, KIF7, RP11-244E17.1, PLEKHA8, FAM13B, TWSG1, GLT1D1, JADE3, CH17-224D4.2, TRIQK, BST2, ZIM2, PRP4K, SAFB, GFRA3, RAD18, SMC5, STK38, ATP13A4, CDH2
